# Hemangioblast, Germ

Organism: Homo sapiens
Source: CellMarker 2.0
Tissue: Germ
Condition: normal

Marker genes (10):
- ACE (angiotensin I converting enzyme): reported as CD143; company (PMID )
- CD34 (CD34 molecule): company (PMID )
- CDH1 (cadherin 1): reported as CD324; company (PMID )
- CDH5 (cadherin 5): reported as CD144; company (PMID )
- EPHB4 (EPH receptor B4): company (PMID )
- KDR (kinase insert domain receptor): reported as CD309; company (PMID )
- PECAM1 (platelet and endothelial cell adhesion molecule 1): reported as CD31; company (PMID )
- Podocalyxin: company (PMID )
- PROM1 (prominin 1): reported as CD133; company (PMID )
- TEK (TEK receptor tyrosine kinase): company (PMID )

Cell Ontology: CL:0002418
